Set: Abnormality of the urinary system
Species: Homo sapiens
Database: Enrichr library DisGeNET
Set type: genes associated with a disease
Resource: https://www.disgenet.org

Genes (33):
COL3A1, CYP11B1, CYP7B1, DLG1, EMX2, GATA1, GLB1, HGD, LMNB1, MYH9, PAX2, RAG1, ROBO2, RPGRIP1L, RPL11, RPL15, RPL18, RPL26, RPL27, RPL35, RPL35A, RPL5, RPS10, RPS17, RPS19,
RPS24, RPS26, RPS27, RPS28, RPS29, RPS7, TSR2, VEGFA
